Organism: Macaca mulatta
Source: Gene Ontology annotations
Aspect: biological process
Evidence codes: IEA electronic annotation

Genes annotated directly: involved in, IEA (5):
CYSLTR1, CYSLTR2, LTB4R, LTB4R2, RGS1

GO term: leukotriene signaling pathway
A G protein-coupled receptor signaling pathway initiated by leukotriene binding to its receptor on the surface of a target cell, and ending with the regulation of a downstream cellular process.
Identifier: GO:0061737
Parent terms: is a G protein-coupled receptor signaling pathway
